Compound: PD006334
Species: Homo sapiens
Database: Probes & Drugs

Targets (10):
- CCNB1 (cyclin B1): biochemical pActivity 7.28
- CCNB2 (cyclin B2): biochemical pActivity 7.28
- CCNB3 (cyclin B3): biochemical pActivity 7.28
- CCND1 (cyclin D1): biochemical pActivity 5.44
- CCNE1 (cyclin E1): biochemical pActivity 7.32
- CCNE2 (cyclin E2): biochemical pActivity 7.32
- CDK1 (cyclin dependent kinase 1): biochemical pActivity 7.28
- CDK2 (cyclin dependent kinase 2): biochemical pActivity 7.32
- CDK4 (cyclin dependent kinase 4): biochemical pActivity 5.44
- FLT3 (fms related receptor tyrosine kinase 3): biochemical pActivity 5.6
